# PMC7528506 F1

Organism: Homo sapiens
Source: Enrichr library PFOCR Pathways 2023
Set type: genes read from a pathway figure of a published paper
Resource: https://pfocr.wikipathways.org/

Genes (9):
RNF8 PALB2 RAD50 ATM BRCA2 BRCA1 MRE11 RAD51 USP21

Study: PMC7528506
